Organism: Homo sapiens
Source: miEAA, NPInter mature

microRNAs (19):
hsa-miR-1184 hsa-miR-1301-3p hsa-miR-181a-3p hsa-miR-181b-5p hsa-miR-181c-3p hsa-miR-181d-5p hsa-miR-1825 hsa-miR-191-3p hsa-miR-203a-3p hsa-miR-3116 hsa-miR-3180-3p hsa-miR-324-3p hsa-miR-374a-3p hsa-miR-4262 hsa-miR-4317 hsa-miR-4326 hsa-miR-520a-3p hsa-miR-525-3p hsa-miR-759

microRNA set: SHISA6
